microRNA set: NONHSAG003951
Species: Homo sapiens
Database: miEAA, NPInter mature

microRNAs (7):
- hsa-miR-134-5p
- hsa-miR-18a-3p
- hsa-miR-18b-5p
- hsa-miR-19b-1-5p
- hsa-miR-3118
- hsa-miR-4735-5p
- hsa-miR-613
